Set: sm-ahnmd
Species: Homo sapiens
Database: Harmonizome dataset DISEASES Text-mining Gene-Disease Association Evidence Scores
Set type: disease
Association: gene-disease associations from automated text-mining of biomedical literature
Measurement: association by text-mining

Genes (24):
KIT, TET2, FIP1L1, CLTCL1, PDGFRA, CHIC2, ENPP3, SETBP1, U2AF1, ASXL1, CBFA2T3, CMA1, SRSF2, RUNX1, CD34, CD9, ETV6, KITLG, EZH2, JAK2, IDH1, NPM1, RNASE3, ATM
